Disease: long QT syndrome 3
Species: Homo sapiens
Database: Alliance of Genome Resources disease annotations
Description: A long QT syndrome that has material basis in dominant inheritance of mutation in the SCN5A gene on chromosome 3p22.2.
Identifier: DOID:0110646
Synonyms: Long QT Syndrome Type 3; LQT3
Parent terms: is a autosomal dominant disease; is a digenic disease; is a long QT syndrome
Evidence codes: IAGP association of genotype and phenotype; IEA electronic annotation

Associated genes (1):
- SCN5A (sodium voltage-gated channel alpha subunit 5): implicated via orthology, IEA based on Scn5a (Mmu) | implicated, IAGP PMID:30566038; IAGP
